positive regulation of immunoglobulin production
Macaca mulatta, Gene Ontology annotations

Any process that activates or increases the frequency, rate, or extent of immunoglobulin production.

Identifier: GO:0002639
Synonyms: up regulation of immunoglobulin production; up-regulation of immunoglobulin production; upregulation of immunoglobulin production
Parent terms: is a regulation of immunoglobulin production; is a positive regulation of production of molecular mediator of immune response
Regulates: positively regulates immunoglobulin production
Child terms with annotated genes: positive regulation of isotype switching (15); positive regulation of immunoglobulin production in mucosal tissue (1)
Aspect: biological process
Evidence codes: IBA biological aspect of ancestor; IEA electronic annotation

Genes annotated directly (3):
- IL13 (interleukin 13): involved in, IBA
- MZB1 (marginal zone B and B1 cell specific protein): involved in, IBA; IEA
- SASH3 (SAM and SH3 domain containing 3): involved in, IBA

Genes annotated directly: involved in, IEA (13):
DNAJB9, EPHB2, GALNT2, IL21, IL33, IL5, IL6, MAMU-E, PHB1, PTPRC, RBP4, TLR9, XBP1

Further genes annotated to more specific terms (16):
HMCES, IL40, KMT5C, LOC114678803, MAD2L2, MLH1, MSH2, PAXIP1, PMS2, RIF1, SHLD1, TFRC, TGFB1, TNFSF12, TNFSF13, TP53BP1
